Organism: Candida dubliniensis CD36
Source: Gene Ontology annotations
Aspect: molecular function
Evidence codes: IEA electronic annotation

Genes annotated directly: enables, IEA (4):
FESUR1, NUC2, AMO1, AMO2

GO term: quinone binding
Binding to a quinone, any member of a class of diketones derivable from aromatic compounds by conversion of two CH groups into CO groups with any necessary rearrangement of double bonds.
Identifier: GO:0048038
Parent terms: is a small molecule binding
